GO term: 5'-3' RNA exonuclease activity
Species: Candida albicans SC5314
Database: Gene Ontology annotations
Description: Catalysis of the sequential cleavage of mononucleotides from a free 5' terminus of an RNA molecule.
Identifier: GO:0004534
Synonyms: 5'-3' exoribonuclease activity
Parent terms: is a 5'-3' exonuclease activity; is a RNA exonuclease activity, producing 5'-phosphomonoesters
Aspect: molecular function
Evidence codes: IBA biological aspect of ancestor; IGI genetic interaction

Genes annotated directly (3):
- CAALFM_C206230WA (cleavage polyadenylation factor subunit): enables, IBA
- KEM1 (chromatin-binding exonuclease): enables, IGI with SGD:S000003141 PMID:15183877; IBA
- RAT1 (ssRNA exonuclease): enables, IGI with SGD:S000003141 PMID:15183877; IBA
